microRNA set: NCBP2
Species: Homo sapiens
Database: miEAA, NPInter mature

microRNAs (40):
hsa-miR-103b, hsa-miR-122-3p, hsa-miR-1229-3p, hsa-miR-125a-3p, hsa-miR-1284, hsa-miR-1303, hsa-miR-181a-3p, hsa-miR-181b-5p, hsa-miR-181c-3p, hsa-miR-181d-5p, hsa-miR-185-3p, hsa-miR-197-3p, hsa-miR-204-5p, hsa-miR-2114-3p, hsa-miR-3145-3p, hsa-miR-335-3p, hsa-miR-34a-3p, hsa-miR-34b-3p, hsa-miR-34c-3p, hsa-miR-4262, hsa-miR-4290, hsa-miR-4306, hsa-miR-4323, hsa-miR-449a, hsa-miR-449b-3p,
hsa-miR-449c-3p, hsa-miR-532-3p, hsa-miR-539-5p, hsa-miR-557, hsa-miR-572, hsa-miR-578, hsa-miR-587, hsa-miR-596, hsa-miR-622, hsa-miR-642a-5p, hsa-miR-643, hsa-miR-657, hsa-miR-744-3p, hsa-miR-888-3p, hsa-miR-944
